Organism: Homo sapiens
Source: miEAA, NPInter mature

microRNAs (8):
hsa-miR-330-3p hsa-miR-615-3p hsa-miR-5195-3p hsa-miR-326 hsa-miR-145-3p hsa-miR-23a-3p hsa-miR-670-5p hsa-miR-874-3p

microRNA set: PSMC3
